mmu-miR-423-3p
Mus musculus, Enrichr library TargetScan microRNA 2017

Set type: predicted targets of a microRNA
Resource: http://www.targetscan.org/

Genes (514):
2900026A02Rik, 6430548M08Rik, Abcc4, Acap3, Ache, Acp2, Actc1, Acvr2b, Adamts2, Adamtsl3, Adcy1, Adcy4, Adcy5, Adgrg6, Adrb1, Agk, Ago1, Agpat4, Ahctf1, Ak2, Aldh3a2, Anapc13, Anapc7, Ankrd27, Ano4,
Ap5z1, Apbb2, Apoe, Arfgef2, Arhgap24, Arhgef17, Arid4a, Arl15, Arl3, Asap1, Bnc1, Aspscr1, Atg16l1, Atg4a, Atl2, Atp5if1, Atp5mf, Atxn1, Atxn3, Bbc3, Bcl2l15, Bcorl1, Bicdl1, Bin1, C11ORF68,
C16ORF90, C17ORF100, C1ORF115, C1ORF141, C1ORF159, C1qtnf4, C22ORF24, C22ORF46, C2ORF42, C5ORF63, C7ORF65, Cacna1c, Calhm1, Calm1, Capn11, Capn8, Card9, Cask, Casz1, Cbarp, Ccdc30, Ccdc6, Cd244a, Cd28, Cd3e,
Cd9, Cdh2, Cdk6, Celsr1, Cep104, Chd3, Chlsn, Chst11, Chst3, Clec16a, Cmip, Cnnm3, Cnnm4, Cnot6, Col25a1, Cops2, Coro2a, Coro2b, Crim1, Crispld2, Crkl, Crnkl1, Crtc1, Csnk1g1, Cspg4,
Cspg5, Csrnp2, Csrp2, Ctif, Cuedc2, Cyp27b1, Cyria, D630045J12Rik, Dach1, Dcaf4, Dcaf8, Dclk1, Ddhd1, Ddn, Ddx1, Ddx17, Derl1, Dip2c, Disc1, Dlgap1, Dlx4, Dmtn, Dmwd, Dnaja3, Dnajb11,
Dnajc9, Dnase1l2, Dnm3, Dnmbp, Dnmt3a, Dock2, Dpp9, Dpy19l3, Dpy19l4, Drc11, Dst, Dstyk, Dyrk2, Edem1, Efnb2, Egln3, Egr4, Ehd3, Ehf, Eif4a3, Eif4ebp1, Elavl2, Elavl3, Elk4, Eloc,
Emp1, Enc1, Endou, Eng, Epha7, Ephb2, Etnk1, Ets2, Etv6, Fam124a, Fam131b, Fam20b, Fam221b, Fam98a, Fbxl18, Fbxo41, FCGR1A, FCGR1B, Ffar2, Fgd3, Fgf1, Fgfr2, Foxe3, Foxp4, Fxyd6,
Gabarap, Galnt10, Gapvd1, Gas1, Gas6, Gas7, Gatc, Gcc1, Gfra1, Gipc3, Git1, Glrx5, Gmnc, Gns, Golt1b, Gprc5a, Gpt2, Grhl2, Grik3, Grk3, Gse1, Gys1, Hic2, Hmga2, Hnf1a,
Hnrnph1, Hnrnpl, Hrk, Insyn2b, Ipmk, Irf1, Itpr3, Itprip, Jade2, Jph2, Kazald1, Kcnab2, Kcnn4, Kcnq5, Kcnv1, Kctd10, Kctd12, Kctd2, KIAA0930, KIAA1522, Kirrel3, Klf3, Klhl2, Klhl29, Klhl40,
Krt74, Krt80, Ky, Lcp2, Lgi2, Lhfpl3, Lhx3, Lif, Lman2l, Lmo3, Lmo4, Lonrf2, Loxhd1, LPA, Lpin1, Lratd1, Lratd2, Lrp1, Lrp8, Lrrc4b, Lxn, Lypd3, Lzts2, Map2k7, Map3k21,
Map4, Map6, Map6d1, Mapk14, Mapk4, Mapk7, Marchf3, Marveld1, Mbd4, Mcc, Mgat4a, Mid2, Mlh3, Mmp16, Mobp, Mpp3, Mprip, Mreg, MRFAP1L1, Mrpl28, Mrpl58, Msrb2, Mtcl1, Mtmr9, Mturn,
Myo5a, Myo5b, Mypn, Mysm1, N4bp2l2, Naa15, Naa40, Nalf1, Ncbp1, Ndufb11, Nedd4l, Neto1, Nfe2l1, Nfil3, Nfxl1, Ngfr, Nipal1, Nkain1, Nln, Notch2, Noto, Nsa2, Ntrk2, Nup188, Nus1,
Ogfod1, Oprd1, Osbpl3, Otulin, P2rx4, Pabpc1, Pacsin2, Pafah1b2, Paip2, Pakap, Papola, Pax2, Pax6, Pde5a, Pdgfrb, Pdk3, Pdpk1, Pex26, Pfkfb2, Phf21a, Phf21b, Phf24, Pik3r1, Pip4k2b, Pknox2,
Plekhb2, Plekhj1, Plg, Pln, Plxdc1, Pnma1, Pou3f1, Ppp1r9a, Ppp2r2d, Ppp2r5e, Psd2, Psme3, Ptma, Ptpn1, Ptpn20, Pts, Pygb, Pygo2, Pyroxd2, Rab15, Rab1b, Rai1, Ralbp1, Rap2c, Rassf6,
Rbms3, Rcsd1, Reep1, Reln, Rflnb, Rhob, Rims3, Riox2, Rmp64, Rnf114, Rnf141, Rnf169, Rnf220, Rock1, Rora, Rpgr, Rpp14, Rprm, Rtkn2, Rtn4rl1, Sacm1l, Samd4, Samd8, Sarm1, Satb2,
Sbspon, Sec14l1, Sema4a, Sema6a, Sema6b, SERPINA1, Sestd1, Setd5, Sh3rf1, Sh3tc2, Shroom3, Siah3, Sim2, Sirt5, Slc10a7, Slc12a5, Slc12a7, Slc14a1, Slc16a6, Dda1, Slc1a7, Slc25a48, Slc2a12, Slc30a7, Slc36a1,
Slc38a7, Slc4a8, Slc6a3, Slc8a2, Smad2, Smad4, Smad7, Smarcc2, Smc2, Smc6, Smim14, Sntb1, Snx16, Snx21, Snx30, Sort1, Sox1, Sox3, Sox5, Spata18, Srd5a3, Srpk1, Srpk2, SRSF8, Srxn1,
Sstr1, St8sia1, Stambp, Stard3, Stard8, Stau2, Steap2, Stimate, Stk16, Stk33, Stx17, Stx2, Supt6, Syde1, Syngr1, Sypl2, Sys1, Syt7, Tango6, Tbc1d14, Tbc1d22a, Tcf12, Tcf21, Tead1, Tenm1,
Tet3, Tfdp2, Tfeb, Thap2, Thbs2, Thrap3, Ticam2, Timp2, Tmbim4, TMED7-TICAM2, Tmem185b, Tmem201, Tmem25, Tmem260, Tmem50b, Tmem63a, Tmem63b, Tmprss11f, Tnks, Tnni1, Tnrc6c, Tnxb, Tox2, TP53I3, Tprg1l,
Traf6, Trarg1, Trim66, Trio, Trp53i11, Trp73, Trps1, Tshz2, Txndc16, Ube2l3, Ube2r2, Ubp1, Ubxn4, Unc119b, Usp2, Usp30, Vdac1, Vezt, Vkorc1l1, Vsir, Vsx2, Wdcp, Wdr33, Wwc2, Xpr1,
Yipf2, Yod1, Zbtb39, Zbtb42, Zbtb7a, Zdhhc1, Zfp36l2, Zfp516, Zfp553, Zfp592, Zfp618, ZNF747, Zxda, Zxdb
